Organism: Homo sapiens
Source: Alliance of Genome Resources disease annotations
Evidence codes: IAGP association of genotype and phenotype; IEA electronic annotation

Associated genes (1):
- SLC7A7 (solute carrier family 7 member 7): implicated, IAGP PMID:10080182; IAGP | implicated via orthology, IEA based on Slc7a7 (Mmu), slc7a7 (Dre)

Disease: lysinuric protein intolerance
An amino acid metabolic disorder characterized by the body's inability to effectively break down lysine, arginine and ornithine and by renal hyperdiaminoaciduria, especially lysinuria, and by impaired formation of urea with hyperammonemia after protein ingestion. It has material basis in homozygous or compound heterozygous mutation in the amino acid transporter gene SLC7A7 on chromosome 14q11.
Identifier: DOID:0060439
Synonyms: dibasic amino aciduria II; Hyperdibasic Aminoaciduria; LPI; LPI - Lysinuric Protein Intolerance; SLC7A7-related condition
Parent terms: is a amino acid metabolic disorder
